# U2 snRNP

Organism: Xenopus laevis
Source: Gene Ontology annotations
Aspect: cellular component
Evidence codes: IEA electronic annotation

A ribonucleoprotein complex that contains small nuclear RNA U2, a heptameric ring of Sm proteins, as well as several proteins that are unique to the U2 snRNP, most of which remain associated with the U2 snRNA both while the U2 snRNP is free or assembled into a series of spliceosomal complexes.

Genes annotated directly: part of, IEA (5):
sf3b1.L, sf3b1.S, sf3b5.S, snrpe.L, snrpe.S

Identifier: GO:0005686
Synonyms: snRNP U2
Parent terms: is a spliceosomal snRNP complex
